Organism: Rattus norvegicus
Source: Rat Genome Database disease ontology annotations
Evidence codes: ISO sequence orthology

Genes annotated directly (1):
- Jarid2 (jumonji and AT-rich interaction domain containing 2): ISO from OMIM; ISO from ClinVar PMID:23294540

Disease: DEVELOPMENTAL DELAY WITH VARIABLE INTELLECTUAL DISABILITY AND DYSMORPHIC FACIES
This disease is a clinically heterogeneous disorder characterized by neurologic deficits and characteristic dysmorphic facial features apparent from infancy or early childhood.
Identifier: DOID:9004098
Synonyms: DIDDF; JARID2-RELATED CONDITION; JARID2-RELATED NEURODEVELOPMENTAL SYNDROME
Parent terms: is a intellectual disability; is a Facies
